Organism: Homo sapiens
Source: Rat Genome Database Pathway Ontology annotations
Evidence codes: EXP inferred from experiment

Genes annotated directly (1):
- CYP3A4 (cytochrome P450 family 3 subfamily A member 4): EXP from SMPDB

Pathway: prednisone pharmacokinetics pathway
The pathway of processing - absorption, distribution, metabolism or elimination - of prednisone, a synthetic glucocorticoid. Genetic variations can result in changes in the availability of the drug.
Identifier: PW:0001863
Parent terms: is a prednisone drug pathway
